# NKX3-1 (NK3 homeobox 1)

Organism: Homo sapiens
Source: ChEA3 tissue library, breast
Content: genes co-expressed with the factor in samples of this tissue

Co-expressed genes (300):
NEDD4L KLK3 GMFB PRRG3 RPS6KA6 CDK2AP2P1 SLC60A2P1 KCNJ2 NABP1 OSBPL6 RP11-154D6.2 IL1RAPL1 NEUROD2 AC074141.3 RAB12 AC006509.7 SHOX AC013439.4 NEUROD1 RP11-38O23.4 SLC25A37 MED19 FOXP1 RP11-179A10.2 GTF2H5
RP11-324H7.1 MMP24 PAFAH1B2 GDPGP1 NCALD CATSPERH ING2 RAB41 USP27X DCP1A OR2C1 PCDH9 BICC1 SSTR2 ZNF302 FGF8 GOLM1 CCDC34 SREK1IP1 POLR2L VDAC1P8 NTNG1 GPM6A FGF23 PCDHGA10
MAFF PGBD1 SPATA4 RPSAP48 HAUS6P3 MLLT3 RNF168 TCEAL9 DALRD3 SLITRK5 SLC4A1 REXO2 NHP2P2 CNNM2 KRT39 RNF8 TPM3P6 PLEKHA3 IGKV2-4 USP17L12 CCDC107 AC074121.4 DAW1 XAGE1A TNFSF13B
RPL37P15 RDH11 LCMT2 RP11-484L7.1 PLIN3 CWC15 MED28P1 AC066692.3 XXBAC-BCX105D18.9 RP11-883G10.1 RBPJ LYAR HMGN5 ADIPOR1P2 RAB28P5 XAGE1B NANOGP3 DEFB134 RP11-354K4.1 GCM1 FOSL1 CSF2 HMGN1P34 CCNI2 ZNF688
SRA1 TPM3P2 DPF3 SINHCAFP3 SH3RF1 ZNF502 RPL12P22 PHKG1 LRRC69 RP11-543B16.1 UBE2D3P1 HYI FOXH1 RPL31P11 STAG2 RPL31P1 SPDL1 RPS26 TTC1 THAP3 PLCE1 RP11-24B13.2 AC104389.2 MTCO1P21 PIN4
SDHCP3 RPL21P24 UQCR11 MSRA AC004386.4 CTD-2561J22.3 KLK11 RP11-571F15.3 RAD54L2 TAF10 SNX21 RP11-290O12.1 HTATSF1P1 IGHMBP2 RP11-804H8.5 HMGN1P3 ZC2HC1C RP3-455H14.1 BTN3A2 UBXN11 AC124312.1 GLTP ZDHHC2 METAP2 EIF5B
OR6T1 TMEM171 TPH1 SERBP1P3 RP11-491H9.3 SNRNP27 EIF2S2 CHRNE AK1 TIMM13 MAP7D3 ABC7-42418200C9.1 EYA1 CORT KCNJ3 PRKAA2 MEA1 SYF2 PLD4 RP11-707M1.1 HRH1 MSANTD3 TMEM92 WBP4 RTF1
P2RY11 ABL2 ZNG1C NDUFAF2 MPC2 BCL10 HBEGF NCEH1 POLR3GL NHP2P1 POFUT4 MRPL14 GADD45GIP1 PHKG1P1 HMGN1P14 INPP1 CLDN22 CDCP1 ACTBL2 MTND2P22 PET100 SLC30A7 CTC-507E2.2 LAYN GABARAP
PPARA AC079807.1 RP11-248J23.5 NENF HTRA2 ME3 LMOD3 PLP2 DPP6 HABP4 KLK2 RPS3AP46 HS3ST3B1 GTF2IRD1P1 ESPN RP5-928E24.4 HMGN1P24 CCR10 BCORP1 CCRL2 RP11-416L21.1 RP11-569A2.2 ANP32BP1 UQCC3 ZNF121
TIMM22 PSG2 EIF4BP8 SAR1A ZCCHC17 PLAG1 CCNQP3 BX072566.1 RPL36AP21 U47924.6 SLITRK2 RPL17P11 EPHB2 WIPF3 KLHL34 PALS2 CRIPT MAP3K19 MMP24OS TTF1 CHMP3 FDX2 CDKL1 RPSAP46 UBE2W
RP3-426I6.2 DSN1 CTD-2298J14.1 NFKBIE Z97634.3 CLSPN WIPF2 RIOK1 SLC36A4 IRAK2 STRIP2 RP11-1379J22.7 AC007677.2 ME2 NECTIN3 FRG1 EMX2 TREH EIF3J RP11-694O4.1 RPL23AP65 TMEM223 NOL7 CDC42EP2 SLU7
LENG1 AC104389.1 EBNA1BP2 RCN1 BORCS7 PHLDA1 SCML2P1 GJA10 EME1 PDK1 SLC25A48 CTD-2526A2.5 C1orf52 FKBP9P1 GPANK1 FAM133DP RP13-128O4.3 H3P12 RP11-389O22.4 KHDRBS3 CTU1 ACTR8 PEBP4 HS3ST1 NMT2
